Organism: Mus musculus
Source: Alliance of Genome Resources disease annotations
Evidence codes: IEA electronic annotation

Associated genes (1):
- Tctn2 (tectonic family member 2): implicated via orthology, IEA based on TCTN2 (Hsa)

Disease: Joubert syndrome 24
A Joubert syndrome characterized by delayed psychomotor development and molar tooth sign on brain MRI that has material basis in homozygous mutation in the TCTN2 gene on chromosome 12q24.
Identifier: DOID:0110993
Synonyms: JBTS24
Parent terms: is a Joubert syndrome
